Organism: Homo sapiens
Source: miEAA, MNDR precursor

microRNAs (476):
hsa-let-7a-1, hsa-let-7a-2, hsa-let-7a-3, hsa-let-7b, hsa-let-7c, hsa-let-7d, hsa-let-7e, hsa-let-7f-1, hsa-let-7f-2, hsa-let-7g, hsa-let-7i, hsa-mir-1-1, hsa-mir-1-2, hsa-mir-100, hsa-mir-101-1, hsa-mir-101-2, hsa-mir-103a-1, hsa-mir-103a-2, hsa-mir-103b-1, hsa-mir-103b-2, hsa-mir-105-1, hsa-mir-105-2, hsa-mir-106a, hsa-mir-106b, hsa-mir-107,
hsa-mir-10a, hsa-mir-10b, hsa-mir-1179, hsa-mir-1207, hsa-mir-122, hsa-mir-1224, hsa-mir-1227, hsa-mir-1228, hsa-mir-1229, hsa-mir-1233-1, hsa-mir-1233-2, hsa-mir-1234, hsa-mir-124-1, hsa-mir-124-2, hsa-mir-124-3, hsa-mir-1245b, hsa-mir-1246, hsa-mir-1249, hsa-mir-1258, hsa-mir-125a, hsa-mir-125b-1, hsa-mir-125b-2, hsa-mir-126, hsa-mir-1266, hsa-mir-1269a,
hsa-mir-127, hsa-mir-1271, hsa-mir-1273c, hsa-mir-1275, hsa-mir-128-1, hsa-mir-128-2, hsa-mir-1285-1, hsa-mir-1285-2, hsa-mir-129-1, hsa-mir-129-2, hsa-mir-1296, hsa-mir-1301, hsa-mir-1302-1, hsa-mir-1302-2, hsa-mir-1302-3, hsa-mir-1302-4, hsa-mir-1302-5, hsa-mir-1302-6, hsa-mir-1302-7, hsa-mir-1302-8, hsa-mir-1303, hsa-mir-1305, hsa-mir-1307, hsa-mir-130a, hsa-mir-130b,
hsa-mir-132, hsa-mir-133a-1, hsa-mir-133a-2, hsa-mir-133b, hsa-mir-134, hsa-mir-135a-1, hsa-mir-135a-2, hsa-mir-135b, hsa-mir-136, hsa-mir-137, hsa-mir-138-1, hsa-mir-138-2, hsa-mir-139, hsa-mir-140, hsa-mir-141, hsa-mir-142, hsa-mir-143, hsa-mir-144, hsa-mir-145, hsa-mir-146a, hsa-mir-146b, hsa-mir-147b, hsa-mir-148a, hsa-mir-148b, hsa-mir-149,
hsa-mir-150, hsa-mir-151a, hsa-mir-151b, hsa-mir-152, hsa-mir-153-1, hsa-mir-153-2, hsa-mir-154, hsa-mir-155, hsa-mir-15a, hsa-mir-15b, hsa-mir-16-1, hsa-mir-16-2, hsa-mir-17, hsa-mir-181a-1, hsa-mir-181a-2, hsa-mir-181b-1, hsa-mir-181b-2, hsa-mir-181c, hsa-mir-181d, hsa-mir-182, hsa-mir-1827, hsa-mir-183, hsa-mir-184, hsa-mir-185, hsa-mir-186,
hsa-mir-187, hsa-mir-188, hsa-mir-18a, hsa-mir-18b, hsa-mir-1909, hsa-mir-190a, hsa-mir-191, hsa-mir-1915, hsa-mir-192, hsa-mir-193a, hsa-mir-193b, hsa-mir-194-1, hsa-mir-194-2, hsa-mir-195, hsa-mir-196a-1, hsa-mir-196b, hsa-mir-197, hsa-mir-198, hsa-mir-199a-1, hsa-mir-199a-2, hsa-mir-199b, hsa-mir-19a, hsa-mir-19b-1, hsa-mir-19b-2, hsa-mir-200a,
hsa-mir-200b, hsa-mir-200c, hsa-mir-202, hsa-mir-203a, hsa-mir-204, hsa-mir-205, hsa-mir-206, hsa-mir-208a, hsa-mir-208b, hsa-mir-20a, hsa-mir-20b, hsa-mir-21, hsa-mir-210, hsa-mir-211, hsa-mir-212, hsa-mir-214, hsa-mir-215, hsa-mir-216a, hsa-mir-216b, hsa-mir-217, hsa-mir-218-1, hsa-mir-218-2, hsa-mir-219a-1, hsa-mir-22, hsa-mir-221,
hsa-mir-222, hsa-mir-223, hsa-mir-224, hsa-mir-2355, hsa-mir-23a, hsa-mir-23b, hsa-mir-24-1, hsa-mir-24-2, hsa-mir-25, hsa-mir-26a-1, hsa-mir-26a-2, hsa-mir-26b, hsa-mir-27a, hsa-mir-27b, hsa-mir-28, hsa-mir-296, hsa-mir-299, hsa-mir-29a, hsa-mir-29b-1, hsa-mir-29b-2, hsa-mir-29c, hsa-mir-301a, hsa-mir-301b, hsa-mir-302a, hsa-mir-302b,
hsa-mir-302c, hsa-mir-302d, hsa-mir-30a, hsa-mir-30b, hsa-mir-30c-1, hsa-mir-30c-2, hsa-mir-30d, hsa-mir-30e, hsa-mir-31, hsa-mir-3130-1, hsa-mir-3130-2, hsa-mir-3151, hsa-mir-3179-1, hsa-mir-3179-2, hsa-mir-3179-3, hsa-mir-3186, hsa-mir-32, hsa-mir-320a, hsa-mir-320b-1, hsa-mir-320b-2, hsa-mir-320c-1, hsa-mir-320c-2, hsa-mir-320d-1, hsa-mir-320d-2, hsa-mir-323a,
hsa-mir-323b, hsa-mir-324, hsa-mir-325, hsa-mir-326, hsa-mir-328, hsa-mir-329-1, hsa-mir-329-2, hsa-mir-330, hsa-mir-331, hsa-mir-335, hsa-mir-337, hsa-mir-338, hsa-mir-339, hsa-mir-33a, hsa-mir-33b, hsa-mir-340, hsa-mir-342, hsa-mir-345, hsa-mir-346, hsa-mir-34a, hsa-mir-34b, hsa-mir-34c, hsa-mir-361, hsa-mir-362, hsa-mir-363,
hsa-mir-365a, hsa-mir-365b, hsa-mir-367, hsa-mir-369, hsa-mir-370, hsa-mir-371a, hsa-mir-372, hsa-mir-373, hsa-mir-374a, hsa-mir-374b, hsa-mir-375, hsa-mir-376a-1, hsa-mir-376a-2, hsa-mir-376b, hsa-mir-376c, hsa-mir-377, hsa-mir-378a, hsa-mir-378b, hsa-mir-378d-1, hsa-mir-378d-2, hsa-mir-378e, hsa-mir-378f, hsa-mir-378g, hsa-mir-378h, hsa-mir-378i,
hsa-mir-379, hsa-mir-381, hsa-mir-382, hsa-mir-383, hsa-mir-384, hsa-mir-3940, hsa-mir-409, hsa-mir-410, hsa-mir-411, hsa-mir-422a, hsa-mir-423, hsa-mir-424, hsa-mir-425, hsa-mir-4261, hsa-mir-429, hsa-mir-4306, hsa-mir-431, hsa-mir-432, hsa-mir-433, hsa-mir-448, hsa-mir-4487, hsa-mir-449a, hsa-mir-449b, hsa-mir-449c, hsa-mir-450a-1,
hsa-mir-450a-2, hsa-mir-450b, hsa-mir-451a, hsa-mir-451b, hsa-mir-452, hsa-mir-454, hsa-mir-455, hsa-mir-466, hsa-mir-4775, hsa-mir-483, hsa-mir-484, hsa-mir-485, hsa-mir-486-1, hsa-mir-487a, hsa-mir-487b, hsa-mir-488, hsa-mir-489, hsa-mir-490, hsa-mir-491, hsa-mir-492, hsa-mir-493, hsa-mir-494, hsa-mir-495, hsa-mir-497, hsa-mir-498,
hsa-mir-499a, hsa-mir-499b, hsa-mir-500a, hsa-mir-500b, hsa-mir-501, hsa-mir-502, hsa-mir-503, hsa-mir-504, hsa-mir-505, hsa-mir-506, hsa-mir-507, hsa-mir-508, hsa-mir-509-1, hsa-mir-509-2, hsa-mir-509-3, hsa-mir-510, hsa-mir-511, hsa-mir-512-1, hsa-mir-512-2, hsa-mir-513a-1, hsa-mir-513a-2, hsa-mir-513b, hsa-mir-513c, hsa-mir-514a-1, hsa-mir-514a-2,
hsa-mir-514a-3, hsa-mir-515-1, hsa-mir-515-2, hsa-mir-516a-1, hsa-mir-516a-2, hsa-mir-516b-1, hsa-mir-516b-2, hsa-mir-517a, hsa-mir-517c, hsa-mir-518a-1, hsa-mir-518a-2, hsa-mir-518c, hsa-mir-518e, hsa-mir-518f, hsa-mir-519a-1, hsa-mir-519a-2, hsa-mir-519b, hsa-mir-519c, hsa-mir-519d, hsa-mir-519e, hsa-mir-520a, hsa-mir-520b, hsa-mir-520c, hsa-mir-520d, hsa-mir-520e,
hsa-mir-520f, hsa-mir-520g, hsa-mir-521-1, hsa-mir-521-2, hsa-mir-522, hsa-mir-523, hsa-mir-524, hsa-mir-525, hsa-mir-526a-1, hsa-mir-526a-2, hsa-mir-526b, hsa-mir-527, hsa-mir-532, hsa-mir-539, hsa-mir-542, hsa-mir-543, hsa-mir-544a, hsa-mir-548a-1, hsa-mir-548a-2, hsa-mir-548a-3, hsa-mir-548b, hsa-mir-548c, hsa-mir-548d-1, hsa-mir-548d-2, hsa-mir-550a-1,
hsa-mir-550a-2, hsa-mir-550a-3, hsa-mir-550b-1, hsa-mir-550b-2, hsa-mir-551a, hsa-mir-552, hsa-mir-561, hsa-mir-567, hsa-mir-570, hsa-mir-574, hsa-mir-577, hsa-mir-582, hsa-mir-584, hsa-mir-590, hsa-mir-592, hsa-mir-593, hsa-mir-598, hsa-mir-600, hsa-mir-605, hsa-mir-608, hsa-mir-610, hsa-mir-613, hsa-mir-615, hsa-mir-616, hsa-mir-622,
hsa-mir-624, hsa-mir-625, hsa-mir-628, hsa-mir-629, hsa-mir-630, hsa-mir-638, hsa-mir-642a, hsa-mir-642b, hsa-mir-645, hsa-mir-646, hsa-mir-650, hsa-mir-652, hsa-mir-655, hsa-mir-659, hsa-mir-660, hsa-mir-668, hsa-mir-671, hsa-mir-675, hsa-mir-7-1, hsa-mir-7-2, hsa-mir-7-3, hsa-mir-708, hsa-mir-744, hsa-mir-758, hsa-mir-760,
hsa-mir-761, hsa-mir-766, hsa-mir-767, hsa-mir-7702, hsa-mir-873, hsa-mir-874, hsa-mir-885, hsa-mir-888, hsa-mir-892a, hsa-mir-9-1, hsa-mir-9-2, hsa-mir-9-3, hsa-mir-92a-1, hsa-mir-92a-2, hsa-mir-92b, hsa-mir-93, hsa-mir-938, hsa-mir-941-1, hsa-mir-941-3, hsa-mir-941-4, hsa-mir-942, hsa-mir-95, hsa-mir-96, hsa-mir-98, hsa-mir-99a,
hsa-mir-99b

microRNA set: Colorectal cancer
